# Hereditary primary Fanconi disease

Organism: Homo sapiens
Source: Enrichr library Rare Diseases GeneRIF ARCHS4 Predictions
Set type: genes associated with a disease
Resource: https://www.ncbi.nlm.nih.gov/gene/about-generif

Genes (200):
ABCE1, AHCTF1, ANAPC1, ARHGAP11A, ASCC3, ASPM, ATAD2, ATAD5, BAZ1A, BAZ1B, BCAS3, BIRC6, BLM, BRCA1, BRCA2, BRIP1, BUB1, BUB1B, CCNA2, CCNF, CDC6, CDCA2, CDCA5, CENPU, CHD1,
CHEK1, CIP2A, CKAP5, CLSPN, CNOT1, CPSF2, CSDE1, CSE1L, DARS2, DDX11, DDX21, DEK, DEPDC1, DHFR, DHX15, DHX9, DKC1, DNMT1, DTL, E2F8, ECT2, EIF3B, EIF4B, ESCO2, ESPL1,
ESRP1, ESRP2, EXO1, FAM111B, FANCD2, FANCI, FBXO5, FEN1, G3BP1, GEN1, GINS1, GINS2, GRHL2, HEATR1, HELLS, HMMR, HNRNPF, HNRNPU, HSPD1, HUWE1, INCENP, KIF11, KIF14, KIF15, KIF20B,
KIF22, KIF23, KIF2C, KIF4A, KIFC1, KNTC1, KPNB1, LARP4, LIG1, LMNB1, LRBA, LRPPRC, MAD2L1, MASTL, MCM10, MCM2, MCM3, MCM4, MCM5, MCM7, MCM8, MDN1, MED13, MELK, MIS18BP1,
MKI67, MMS22L, MSH2, MTHFD1, MTHFD2, MYBL2, NAA50, NCAPD2, NCAPD3, NCAPG, NCAPG2, NCAPH, NCOA3, NDC1, NEMP1, NOLC1, NOP14, NPM1, NRAS, NSD1, NUFIP2, NUP153, NUP155, NUP205, NUP210,
NUP50, NUSAP1, ORC1, PAICS, PARP1, PAXIP1, PCNA, PDS5A, PLK4, POLA1, POLE, POLQ, PRC1, PRKDC, PSMD6, PTBP3, RACGAP1, RAD18, RAD51AP1, RBL1, RBM15, RBM27, RCC2, RFC3, RFWD3,
RIF1, RPS6KB1, RRM1, RRM2, SF3B3, SIN3A, SKA3, SLC38A1, SMARCD2, SMC1A, SMC2, SMC4, SMG1, SP1, SPAG5, SRSF1, STIL, STK26, SUPT16H, SYNCRIP, TASOR2, TICRR, TIMELESS, TMPO, TOP2A,
TOPBP1, TPR, TPX2, TRIM33, TRIM37, TRRAP, TTF2, TTK, U2SURP, UBR5, UGGT1, UHRF1, USP32, UTP20, VRK1, WAPL, WDHD1, WDR76, XPO1, XPOT, XRCC2, XRCC5, ZNF217, ZNF367, ZWINT
